pyrimidine nucleobase transport
Sus scrofa, Gene Ontology annotations

The directed movement of pyrimidine nucleobases, one of the two classes of nitrogen-containing ring compounds found in DNA and RNA, into, out of or within a cell, or between cells, by means of some agent such as a transporter or pore.

Identifier: GO:0015855
Synonyms: pyrimidine base transmembrane transport; pyrimidine base transport
Parent terms: is a nucleobase transport
Child terms with annotated genes: uracil transport (1); thymine transport (1); pyrimidine nucleobase transmembrane transport (1)
Aspect: biological process
Evidence codes: IBA biological aspect of ancestor; IEA electronic annotation

Genes annotated directly (3):
- SLC28A3 (solute carrier family 28 member 3): involved in, IEA
- SLC28A1 (solute carrier family 28 member 1): involved in, IBA
- SLC28A2 (solute carrier family 28 member 2): involved in, IEA

Further genes annotated to more specific terms (1):
- SLC29A2 (solute carrier family 29 member 2)
